Phenotype: decreased ribosomal protein S6 kinase activity
Species: Xenopus laevis
Database: Xenbase phenotype annotations
Description: Abnormally reduced functionality of ribosomal protein S6 kinase activity.
Identifier: XPO:0133389

Genes whose perturbation gives this phenotype (2):
- dicer1.L (dicer 1, ribonuclease III L homeolog): morpholino injection PMID:24733901
- dicer1.S (dicer 1, ribonuclease III S homeolog): morpholino injection PMID:24733901
